Aflatoxin activation and detoxification
Homo sapiens, Harmonizome dataset Reactome Pathways 2014

Link: http://www.reactome.org/PathwayBrowser/#/R-HSA-5423646
Set type: pathway

Genes (21):
MGST1, DPEP1, GGT2P, GGT3P, GGT5, MGST2, GGT1, AKR7L, MGST3, ACY1, CYP3A5, CYP1A2, ACY3, GGT6, DPEP3, GGT7, DPEP2, CYP3A4, AKR7A2, CYP2A13, AKR7A3
